Organism: Arabidopsis thaliana
Source: miEAA, miRBase Seed family mature

microRNAs (1):
- ath-miR5651

microRNA set: UGUGCGG
